Disease: hypermanganesemia with dystonia 1
Species: Homo sapiens
Database: Alliance of Genome Resources disease annotations
Description: A hypermanganesemia with dystonia that is characterized by increased serum manganese, motor neurodegeneration with extrapyramidal features, polycythemia, and hepatic dysfunction and has material basis in homozygous mutation in the SLC30A10 gene on chromosome 1q41.
Identifier: DOID:0080536
Synonyms: dystonia-parkinsonism, hypermanganesemia, polycythemia, and chronic liver disease; Hepatic Cirrhosis, Dystonia, Polycythaemia, and Hypermanganesaemia; Hepatic Cirrhosis, Dystonia, Polycythemia, and Hypermanganesemia; HMDPC; HMNDYT1; Hypermanganesemia with Dystonia, Polycythemia and Cirrhosis
Parent terms: is a hypermanganesemia with dystonia; is a liver cirrhosis; is a polycythemia
Evidence codes: IAGP association of genotype and phenotype

Associated genes (1):
- SLC30A10 (solute carrier family 30 member 10): implicated, IAGP
